Compound: PD083630
Species: Homo sapiens
Database: Probes & Drugs

Targets (4):
- CTSK (cathepsin K): biochemical pActivity 4.53
- CTSS (cathepsin S): biochemical pActivity 9.15
- CTSB (cathepsin B): biochemical pActivity 5.07
- CTSL (cathepsin L): biochemical pActivity 4.91
